Organism: Caenorhabditis elegans
Source: Alliance of Genome Resources curated wild-type expression

Genes expressed here (5):
- elt-6 (Transcription factor elt-6): (Nematoda Life Stage, in situ reporter) PMID:11532911
- ten-1 (EGF-like domain-containing protein;Teneurin-1;Tox-GHH domain-containing protein): (Nematoda Life Stage, in situ reporter) PMID:15936327
- pha-4 (Defective pharyngeal development protein 4): (Nematoda Life Stage, in situ reporter) PMID:18587405
- pal-1 (Homeobox protein pal-1): (Nematoda Life Stage, immunohistochemistry) PMID:11133155
- egl-18 (Putative transcription factor egl-18): (Nematoda Life Stage, in situ reporter) PMID:11532911

Structure: ABprpppppaa
Embryonic cell of pedigree ABprpppppaa.
Identifier: WBbt:0006138
Parent terms: is a body wall muscle cell from AB lineage; is a embryonic cell; is a VMR
